Organism: Caenorhabditis elegans
Source: Alliance of Genome Resources disease annotations
Evidence codes: IEA electronic annotation

Associated genes (1):
- let-23 (Receptor tyrosine-protein kinase let-23;receptor protein-tyrosine kinase): implicated via orthology, IEA based on ERBB3 (Hsa)

Disease: lethal congenital contracture syndrome 2
A lethal congenital contracture syndrome that can be that has material basis in homozygous mutation in the ERBB3 gene on chromosome 12q13.
Identifier: DOID:0060560
Synonyms: LCCS2; multiple contracture syndrome, Israeli-Bedouin type; multiple contracture syndrome, Israeli Bedouin type A
Parent terms: is a lethal congenital contracture syndrome
